Organism: Homo sapiens
Source: miEAA, NPInter mature

microRNAs (1):
- hsa-miR-299-3p

microRNA set: RP11-379J13.1
